ZNF165 (zinc finger protein 165)
Homo sapiens, ChEA3 tissue library, brain

Content: genes co-expressed with the factor in samples of this tissue

Co-expressed genes (300):
RP11-40B20.1, OR4T1P, SPANXN5, C16orf78, COX6B1P5, RIF1, USP9YP28, RP11-251G23.2, TLR12P, ELOCP28, CTC-295J13.3, RACGAP1, IGLV1-51, GSC, OR51A10P, FGF10, DEPDC1, AC008074.5, SLC22A7, RP1-128M12.3, SCEL, RP11-478B9.3, VDAC1P1, PPP2R5E, RP11-19P22.7,
GZMM, SLC25A15P3, MMAA, CSTF1, SLC25A5P4, NKRF, ZNF93, ZNF287, SLC30A1, CYCSP52, KIR2DS2, TAS2R18P, TRIM60P18, AKR7A2P1, DUSP6, PHB2P1, MARCKS, HSPE1P16, SLC25A3P2, RP11-955H22.4, WAPL, USP13, RP11-142C4.5, CTD-3105H18.4, CDC20,
ZP4, NDUFA5P3, LYRM2, UTF1, CTC-422A18.1, EIF2AK3, NCAPG, CH17-264B6.4, CCNB1, DDAH1, SEC13P1, KRT8P43, DIAPH2, FKBP4P7, CTD-2302A16.2, SUCLA2, ATP5MGP2, RP4-560B9.6, RPL38P1, RP11-777B9.4, COL22A1, RPSAP14, ZSCAN5C, PIK3AP1, LCE4A,
RP11-313P13.4, P2RY14, MC5R, ACTG1P20, CTD-2313N18.7, BUB1, KLHL42, RP11-96J19.4, MAP4K3, KBTBD2, INO80D, BNIP3L, RP11-236P24.1, RP11-170N16.1, RP6-22P16.1, SOCS5, RNASE4, CENPO, BNIP3P8, RPL6P9, CETN3, MARCHF10, LRRC40, MTCO1P8, CTC-479C5.6,
PLK1, SUPT20H, AC019178.2, HMGN2P47, VN1R9P, PMS2P7, RP11-417N10.5, CLDN17, RP11-748H22.1, NUSAP1, DUX4L35, CD2AP, RIBC1, NECTIN3, MOB1A, MORF4L2, CRB3, IGDCC4, CLOCK, SLFN11, RPL7P20, ARL6IP1, PTTG1, ATP6V0CP3, AC012671.2,
LRATD2, LMO7DN, KIF20B, EFNA5, ANP32E, PNRC2, CDK1, DIAPH3, MED14, RP11-111K18.1, ALG13, RP11-173A8.2, ARL6, FRMD6, ENO1, NUDT19, PRTG, ANAPC4, NCAPD2, CD164, ATOSA, COX6CP6, KPNA2, GDPD1, KRT19P1,
CLDN12, CTC-518B2.8, CDCP1, TLK1, PAFAH1B2, TASOR, CXADR, TTLL2, RP11-59K5.1, SPANXN1, AKR1C4, HSD17B4, ANKRD45, CKS2, LY6G6E, MTCO1P52, SERTM2, AC018712.2, YWHAZ, ABT1P1, ATP6V1G1P7, MAP3K1, DCP2, LRRCC1, AHRR,
SLFN13, RNF217, RP11-686D22.7, PMS2P6, TIMD4, TRDC, PPP1CB, OTUB2, RP3-477O4.5, RP11-39E3.4, THRAP3, OTX2, GSTP1, CRYGN, RPL12P44, PAICS, CKAP2, SIKE1, RP11-886H22.1, AL050303.11, MFAP2, RPL23AP18, EIF4EP2, BUB1B, CCDC126,
PFN4, OR7E12P, COPS8, ARID1B, ZNF404, SKIC3, LBR, EIF4E, ITIH2, RP11-296A16.1, RP13-128O4.3, LL22NC03-123E1.5, TPD52L3, RP11-1084J3.1, IGKV1OR-3, TMEM41B, ABCB7, CAPZA1, BZW1, MFSD8, TRDN, BAG4, OR10J3, KIF20A, KIF23,
IGSF1, CHP1, QSER1, HAS2, KIAA1217, RP11-586E1.1, RPL21P41, NR6A1, PAXIP1, RP11-298A10.1, ANKHD1, SLC66A1LP, RP11-203I2.2, ARMCX6, ACSM6, RB1, ECT2, FLRT3, LAPTM4A, RP11-652G5.1, PPP1R15B, RASA2, GOLT1B, WDFY2, HSBP1P1,
MARK2P6, RP11-321C24.4, CCL3L1, ARF6, CTD-2182N23.1, TMED4, NPM1P17, DLGAP5, SBNO1, SRSF6, CXADRP3, TOP2A, CSNK1A1, MSTO1, RPL23AP86, ABCF2, JADE1, MRPS18A, SNX18P10, MELK, PRC1, OTUD6B, FNDC3B, STXBP3, VSIG10,
ASPM, G3BP1, PRPF40A, MINDY3, RPL7P4, IL17REL, UGT1A10, CCNG1, CCNB2, ABCB4, TRIM59, PAPOLA, AC010642.2, TSN, MITF, HSPE1-MOB4, TPMTP4, ARHGAP11A, OR5P1P, REEP3, MMS22L, ZNF587, NAA35, BCAT1, STRN3
